# hyperargininemia

Organism: Mus musculus
Source: Alliance of Genome Resources disease annotations
Evidence codes: IEA electronic annotation; TAS traceable author statement

An urea cycle disorder that involves arginase deficiency resulting in elevated levels of plasma arginine.

Associated genes (2):
- Arg1 (arginase, liver): implicated, TAS (Arg1<tm1Rki>) PMID:12052859 | implicated via orthology, IEA based on ARG1 (Hsa), Arg (Dme), argn-1 (Cel); IEA based on ARG1 (Hsa)
- Arg2 (arginase type II): implicated via orthology, IEA based on Arg (Dme), argn-1 (Cel)

Identifier: DOID:9278
Synonyms: ARG1 deficiencies; ARG1 deficiency; arginase deficiencies; Arginase Deficiency; arginase deficiency disease; arginase deficiency diseases
Parent terms: is a urea cycle disorder
